Transcription factor: ZNF319 (zinc finger protein 319)
Species: Homo sapiens
Database: ChEA3 tissue library, lymphatic
Content: genes co-expressed with the factor in samples of this tissue

Co-expressed genes (300):
RP11-505P4.5, APOOP3, RP11-688D15.2, KB-288A10.19, RP11-793H4.1, IGKV3-7, KRTAP9-3, FAM177A1P1, MTCO3P10, ST6GALNAC4P1, RP1-267D11.1, RNGTTP1, MTCO2P6, TUBBP2, IL6STP1, AC108868.3, ANKRD60, SUMO2P16, RP11-697E2.10, SOD1P1, MS4A6E, RAC1P7, NAP1L1P2, RP4-666O22.3, CTD-2647E9.1,
RP4-635A23.4, ANKUB1, PILRA, RP11-189G24.2, EPCIP, FPR2, RPL36AP48, EIF3FP3, SSR4P1, SNRPGP9, RP11-46A10.6, ZNF835, VDAC1P4, EIF5AP3, IGLV3-6, RP11-849F2.10, CH17-260O16.1, FOXJ2, FABP5P11, PSPN, TBC1D3JP, IGHV1OR15-3, TBX19, RP11-472B18.1, RP11-536C10.12,
RP11-618P17.4, RP11-326E7.1, RP11-261C10.8, ZFYVE9P1, OR14K1, CBX3P1, RP11-540D14.8, KRT8P31, FTH1P11, CTD-2561J22.3, KLF3P2, NDUFB1P2, DNAAF8, UNC93B3, RP13-383K5.4, CTC-329H14.1, FADS6, TCEAL6, AC092066.6, PUDPP2, MPRIPP1, CRIPTOP5, RP11-216N14.7, PGBD4P5, HK2P1,
RP11-397G5.2, AC017078.1, CBX3P9, RP4-612B18.3, RPL26P19, RP11-117N2.2, POLR2CP1, THRAP3P1, EEF1A1P39, AC068522.4, PDILT, RPS12P27, MEMO1P1, STX11, RPL30P9, FTH1P12, RP5-1077B9.5, SAP18P3, RP11-329A14.1, AC087651.2, TGIF2-RAB5IF, USP42, FTH1P10, BUD13P1, STMN1P1,
ACSBG2, CTBP2P8, IGKV1OR2-3, RPL13AP25, RP11-234P3.4, OR7E26P, ATP8B5P, CTD-2358C21.2, C20orf144, RP11-100N21.1, TTC23L, SERBP1P2, HIGD1AP17, FAM74A4, RP11-183K14.1, NPM1P39, RP11-548H18.2, IGLV2-18, RP11-228M15.1, RP11-59O2.1, OR12D1, TXNDC16, RCOR1, FTH1P20, ZNF324B,
CTD-3073N11.5, NXPH1, LRFN1, RP11-1396O13.14, MTCYBP1, CTB-161J7.2, RP1-188K17.2, GLUD1P4, RPL39P28, KCNG4, DISP1, RP11-434C1.5, FXYD6P1, EEF1A1P30, FGF9, H3P26, RNF24, RP11-362B23.1, RP11-452G18.1, RP4-717I23.2, KCNK3, RP11-158M2.6, ZC3HAV1, ACTL10, MRO,
RP11-208G20.2, RP11-626I20.2, RP13-977E11.1, CYP2D7, CSTL1, HSP90AB3P, RP11-393I23.3, CBL, RP11-56H16.1, PRRG2, OR2M5, MYL10, AC024060.1, RAB4B-EGLN2, AE000660.21, NR2C2, RRAGD, H3P38, SNURF, GNRHR2, CCNP, TM2D1, MBP, ATP6V0E1P3, PIH1D2,
MAB21L1, HNRNPA3P6, KLF7, SIN3A, BORCS6, IGHV3-62, CEP76, SLC9B1, LGMNP1, TCAF1P1, RP11-448N3.1, RP11-537I16.2, RP13-488H8.1, ADAM3A, LNX2, AAK1, CTD-2026D20.3, AC073052.1, RAB29, CTC-487M23.8, H2AZP1, C2orf42, RP11-887P2.3, NR3C1, CASP14,
NLRP6, IGLV5-37, RP1-21O18.3, RP11-548K23.11, SFT2D3, CPEB3, MARK3P1, DDI2, WASF4P, PMP2, RP11-717A5.1, EZR, ADAMTS20, MTND2P18, IGLV3-10, JHY, H2BC19P, RARS1P1, RP11-313H3.1, CD177P1, FTH1P3, USP27X, CRIPTOP6, AC020550.7, RP11-146P2.1,
IGHV2-26, TRBJ2-1, KIAA0232, IGHV2-70, OR52S1P, SNX27, DAPP1, RP4-539M6.19, KB-1907C4.2, DUSP8P5, GALK2, ATP6V1E1, GCA, AP000593.6, PHF20, CTC-412M14.6, RPL23A, RP11-526A4.1, C17orf67, STAT5B, CTB-179I1.3, HIPK2, SNRPCP6, U47924.6, GOLGA5P1,
TRMT1L, TAF9BP1, WDSUB1, RP11-397P13.6, OR2J3, NPW, OR7E90P, CLEC4E, ELMOD1, RP11-146F11.2, ARL2BPP6, IGHV1OR16-4, RP11-324J13.3, PPM1E, CH17-385C13.2, RP11-967K21.2, AC110620.1, CLVS1, PDCL2P2, IGHV3-74, ADGRF3, ASB16, MTO1, OTUD6A, SOAT1,
CSF2RA, CTD-2643K12.1, PKD2L1, IGKV3D-31, UBE4B, RP11-255H23.2, TRBV7-1, PHF5AP1, AC005822.1, PAQR8, TAF9P3, IGKV2-24, IGLV3-29, SNTG2, CTD-2017C7.3, CTD-2503O16.3, RP11-50B3.1, ZBTB24, SLC27A1, IFI27L1, ROPN1L, PPTC7, GCC1, MS4A6A, ADRB2
